Organism: Homo sapiens
Source: miEAA, miRPathDB GO Biological process mature

microRNAs (3):
hsa-miR-302a-5p, hsa-miR-6509-5p, hsa-miR-6806-5p

microRNA set: calcium ion export
